Set: trans-Golgi network transport vesicle membrane
Species: Homo sapiens
Database: Enrichr library Jensen COMPARTMENTS
Set type: proteins located in a subcellular compartment
Resource: http://compartments.jensenlab.org/

Genes (12):
- AFTPH (aftiphilin)
- SLC18A3 (solute carrier family 18 member A3)
- NRGN (neurogranin)
- SYNRG (synergin gamma)
- AP2A1 (adaptor related protein complex 2 subunit alpha 1)
- RASSF9 (Ras association domain family member 9)
- CLTB (clathrin light chain B)
- CLTC (clathrin heavy chain)
- CLTCL1 (clathrin heavy chain like 1)
- AP1G2 (adaptor related protein complex 1 subunit gamma 2)
- AP1S1 (adaptor related protein complex 1 subunit sigma 1)
- CLTA (clathrin light chain A)
